negative regulation of transforming growth factor beta2 production
Mus musculus, Gene Ontology annotations

Any process that stops, prevents, or reduces the frequency, rate, or extent of production of transforming growth factor-beta2.

Identifier: GO:0032912
Synonyms: down regulation of transforming growth factor-beta2 production; down-regulation of transforming growth factor-beta2 production; downregulation of transforming growth factor-beta2 production; negative regulation of TGF-B2 production; negative regulation of TGFB2 production; negative regulation of transforming growth factor-beta2 production
Parent terms: is a regulation of transforming growth factor beta2 production; is a negative regulation of transforming growth factor beta production
Regulates: negatively regulates transforming growth factor beta2 production
Aspect: biological process
Evidence codes: IEA electronic annotation; ISO sequence orthology

Genes annotated directly (1):
- Gata6 (GATA binding protein 6): involved in, IEA; ISO
